ribonucleoside binding
Schizosaccharomyces pombe, Gene Ontology annotations

Binding to a ribonucleoside, a compound consisting of a purine or pyrimidine nitrogenous base linked to ribose.

Identifier: GO:0032549
Parent terms: is a nucleoside binding
Child terms with annotated genes: purine ribonucleoside binding (1)
Aspect: molecular function
Evidence codes: IEA electronic annotation

Genes annotated directly (3):
- rpa2 (DNA-directed RNA polymerase I core subunit Rpa2): enables, IEA
- rpb2 (DNA-directed RNA polymerase II subunit Rpb2): enables, IEA
- rpc2 (DNA-directed RNA polymerase III core subunit Rpc2): enables, IEA

Further genes annotated to more specific terms (1):
hnt3
